Term: cardiomyopathy
Species: Homo sapiens
Database: DISEASES (Jensen lab), knowledge channel; confidence from 1 to 5
Description: A heart disease and a myopathy that is characterized by deterioration of the function of the heart muscle.
Identifier: DOID:0050700
Synonyms: cardiomyopathies; cardiomyopathy with or without skeletal myopathy; Myocardial Disease; Myocardial Diseases; Myocardiopathies; Myocardiopathy
Parent terms: is a heart disease
Child terms with annotated genes: Danon disease (1); intrinsic cardiomyopathy (70); congenital myopathy 5 (1); endocardial fibroelastosis (13); systemic primary carnitine deficiency disease (1)

Genes annotated directly: confidence 5, MedlinePlus | confidence 4, UniProtKB-KW (59):
ACTC1, RPL3L, FLNC, MYL3, PKP2, KCNJ5, RBM20, DES, KCNJ2, KCNE1, LMOD2, DSP, CALM1, MYOZ2, CTNNA3, FLII, CAV3, DSC2, JPH2, KCNH2, AKAP9, PLN, CSRP3, SCN4B, RYR2,
MYH7, DTNA, TTN, NEXN, TNNT2, CALM2, PRKAG2, MYZAP, TNNI3, TPM1, DMD, SCN5A, MIB1, ACTN2, MYL2, LMNA, TNNC1, SNTA1, BAG3, TCAP, CALR3, DSG2, TAFAZZIN, BAG5, TMEM43,
KCNQ1, PRDM16, VCL, LDB3, MYBPC3, JUP, TNNI3K, TGFB3, TBX20

Genes annotated directly: confidence 4, UniProtKB-KW (63):
- MYO6 (myosin VI)
- GATAD1 (GATA zinc finger domain containing 1)
- PSEN1 (presenilin 1)
- SLC25A4 (solute carrier family 25 member 4)
- CALM3 (calmodulin 3)
- VEZF1 (vascular endothelial zinc finger 1)
- GTPBP3 (GTP binding protein 3, mitochondrial)
- MTO1 (mitochondrial tRNA translation optimization 1)
- NDUFB11 (NADH:ubiquinone oxidoreductase subunit B11)
- ANK2 (ankyrin 2)
- ACADVL (acyl-CoA dehydrogenase very long chain)
- EYA4 (EYA transcriptional coactivator and phosphatase 4)
- RNF220 (ring finger protein 220)
- FNIP1 (folliculin interacting protein 1)
- TBX5 (T-box transcription factor 5)
- GRM7 (glutamate metabotropic receptor 7)
- BRAF (B-Raf proto-oncogene, serine/threonine kinase)
- AGK (acylglycerol kinase)
- AARS2 (alanyl-tRNA synthetase 2, mitochondrial)
- SHMT2 (serine hydroxymethyltransferase 2)
- SCO2 (synthesis of cytochrome C oxidase 2)
- KIF20A (kinesin family member 20A)
- MAP2K1 (mitogen-activated protein kinase kinase 1)
- GJA5 (gap junction protein alpha 5)
- RRAGD (Ras related GTP binding D)
- MT-ATP6 (mitochondrially encoded ATP synthase 6)
- SGCD (sarcoglycan delta)
- TMPO (thymopoietin)
- MT-ATP8 (mitochondrially encoded ATP synthase 8)
- GET3 (guided entry of tail-anchored proteins factor 3, ATPase)
- CACNA1C (calcium voltage-gated channel subunit alpha1 C)
- KCNE2 (potassium voltage-gated channel subfamily E regulatory subunit 2)
- SDHA (succinate dehydrogenase complex flavoprotein subunit A)
- MYPN (myopalladin)
- KRAS (KRas proto-oncogene, GTPase)
- RRAGC (Ras related GTP binding C)
- ALPK3 (alpha kinase 3)
- FKRP (fukutin related protein)
- FHOD3 (formin homology 2 domain containing 3)
- CORIN (corin, serine peptidase)
- ABCC9 (ATP binding cassette subfamily C member 9)
- RAF1 (Raf-1 proto-oncogene, serine/threonine kinase)
- DNAJC19 (DnaJ heat shock protein family (Hsp40) member C19)
- OPA1 (OPA1 mitochondrial dynamin like GTPase)
- MYH6 (myosin heavy chain 6)
- ZFPM2 (zinc finger protein, FOG family member 2)
- CDH2 (cadherin 2)
- PPCS (phosphopantothenoylcysteine synthetase)
- PPP1R13L (protein phosphatase 1 regulatory subunit 13 like)
- KLHL24 (kelch like family member 24)
- FKTN (fukutin)
- PSEN2 (presenilin 2)
- SLC6A6 (solute carrier family 6 member 6)
- MYLK2 (myosin light chain kinase 2)
- EMD (emerin)
- NPPA (natriuretic peptide A)
- CAP2 (cyclase associated actin cytoskeleton regulatory protein 2)
- TSFM (Ts translation elongation factor, mitochondrial)
- MT-CYB (mitochondrially encoded cytochrome b)
- CRYAB (crystallin alpha B)
- MAP2K2 (mitogen-activated protein kinase kinase 2)
- LAMA4 (laminin subunit alpha 4)
- GATA4 (GATA binding protein 4)

Genes annotated directly: confidence 5, MedlinePlus (5):
HCN4, MYLK3, NRAP, PLEKHM2, PPA2

Further genes annotated to more specific terms (3):
ACAD9 LAMP2 SLC22A5
